Transcription factor: PRR12 (proline rich 12)
Species: Homo sapiens
Database: ChEA3 tissue library, skin
Content: genes co-expressed with the factor in samples of this tissue

Co-expressed genes (300):
TEX14BP, SHC2, HTR6, CCDC87, RP3-465N24.5, ZDHHC8, LLNLR-304A6.2, NXPH3, ACTN3, SBK3, CICP14, LCNL1, GPR139, RNASEH1P1, CLEC4GP1, RP11-361M10.3, PTBP1P, CDK2AP2P2, RP11-478C6.1, AC026150.6, ISM2, FGF21, RP1-13D10.2, TLR9, MROH5,
RTP1, FOXI2, CICP17, RP11-1379J22.7, TSPY8, MESP1, CICP8, RP11-203M5.6, OR1P1, RP11-529A4.12, CTRB1, CH507-9B2.2, CRIPTOP5, AC079325.6, AC026369.1, RP3-369A17.2, ENPP7P9, HTR3C, FOXO3B, MTCO1P30, KLF2P3, SRMP1, ARHGAP23P1, RP11-386M24.5, CEACAM20,
PROP1, IGHV1OR16-1, CELA1, TNP2, OPN1LW, MARK2P14, IGHD3-16, RP11-597A11.3, CD177P1, CTD-2358C21.2, CAPNS1P1, TSPY13P, COX6B1P2, RP4-630C24.1, UBQLN1P1, RP11-232A1.2, FEM1AP4, TSPY1, CTA-369K23.1, SPAG11A, RP11-81A1.8, ASB10, AC017028.1, RPS12P10, C7orf33,
RP5-1014O16.9, AC016696.1, WFDC9, TBATA, REG3A, RP11-88L20.1, CICP24, USP17L11, RP5-1014O16.1, AC005626.3, CLUHP1, FAM90A24, PGA4, RBMY2XP, SLC25A20P1, RP11-131M6.3, CTC-369M3.1, RP11-598O8.1, ZNF847P, RP11-627K11.5, AP005242.1, OR2A12, CTC-422A18.1, OR8I1P, REG1A,
RP11-399L7.3, RP11-688D15.2, NANOS2, RP11-432M8.5, CEACAMP5, TRPC6P1, OR13A1, IL25, VENTXP7, RP11-548K12.5, CT476828.21, CT476828.5, HBBP1, CDC14C, ARAFP1, SIGLECL1, MTCO1P52, PABPC1P8, IL31, RP11-8L8.1, FKBP4P8, MRPS16P2, OPN4, AP000889.1, RP11-775E10.1,
RPL6P5, RP11-747H12.1, PRR23D1, GP9, RP11-91K8.4, SAGE4P, OR4A13P, OR2M5, HLA-DPA3, MEP1AP4, RP11-294C11.7, IRF5P1, YBX1P5, OR5B2, WASF1P1, RP11-393N21.1, AF146191.8, MTCO2P32, PRR23D2, OR5G1P, ATP6V1G1P2, NBPF21P, OR5J1P, RP5-1025A1.2, MUC2,
TSPY11P, TUBA5P, CACNG3, RP11-420K14.2, OR10D5P, DUX4L16, RP11-632K21.6, CTC-260E6.7, HEATR9, NXPE2P1, GPR152, ATP5F1AP4, RP11-438O11.1, DUX4L52, KRT18P16, OR2T7, TRPC7, OR10C1, MOXD2P, SIX6, MMP26, LINGO4, PHB1P20, DMP1, CH507-254M2.6,
PGBD4P1, AC018865.5, RPS29P26, SLC29A4P2, RP11-40B20.1, RP3-406A7.1, RP11-632K20.6, GRPEL2P3, OR7E96P, BPIFA4P, AC136616.3, IGKV1D-37, RP11-622C24.1, RP11-147B8.4, RP1-202I21.3, IMMP1LP3, SIGLEC28P, RP11-12A20.8, SALL1P1, RP11-1236K1.8, RP11-14I2.2, ZNRF2P2, CLUHP5, GLDCP1, IGHVIV-44-1,
SPANXN1, MTND4P2, RP11-419N10.5, OR2AE1, TKTL2, OR2L9P, RP11-670N15.2, RP11-146P2.1, CTD-2267D19.7, SSC4D, ANHX, OR8D4, LL22NC03-84E4.13, Z95704.3, TUBB7P, MC3R, OR8K2P, RP11-134E15.1, GOLGA8Q, CTD-2557P19.4, TRBV15, GABRB2, IGKV2-23, CACNG2, PABPN1L,
LL22NC03-23C6.15, CSPG4P10, RHO, USP17L10, C20orf173, RP11-321E2.6, NDUFA3P6, OR56A4, EVX1, CIB3, RP11-310K10.1, PRSS29P, AC243790.1, ARF1P1, TTTY25P, FLRT1, VN1R32P, IGHV3-76, OR2V1, RP11-504E21.1, USP17L18, RBMY1A1, ABHD17AP8, MUC13, ITIH1,
CHRNA4, AC018712.2, AC130360.7, EFCAB8, AC079780.3, OR5T2, TSPY12P, KRT125P, RP11-665E10.1, RP11-45H22.1, ALOX15P2, RP11-293F5.8, OPALIN, PRPF40B, RP11-472G23.3, RP11-432M8.21, PPP1R10P1, REG3G, RP11-92C4.4, NPAP1P7, AMHR2, KCNC3, KRTAP10-5, MAGEB6, PHKA1P1,
CTB-60E11.11, OR6Y1, RP11-1100L3.4, RP11-368M16.6, AC006335.6, ANKRD60, CA5AP1, HNRNPA1P9, REG4, KCNK10, HNRNPA3P5, RP11-274J2.1, RETNLB, CKS1BP5, RP11-812E19.12, CDY2B, SPATA31E3P, RP11-449D8.3, RP11-960H2.1, ADGRF5P2, AC109344.1, IGKV2D-14, RP11-1315F8.2, RP11-432M8.4, RP1-298M8.1
